# Hypoxia response via HIF activation

Organism: Mus musculus
Source: PANTHER Pathway, Enrichment Map gene sets
Note: members projected from human orthologs

Genes (13):
- Akt1 (Akt serine/threonine kinase 1)
- Akt2 (Akt serine/threonine kinase 2)
- Akt3 (Akt serine/threonine kinase 3)
- Arnt (aryl hydrocarbon receptor nuclear translocator)
- Crebbp (CREB binding protein)
- Egln2 (egl-9 family hypoxia-inducible factor 2)
- Egln3 (egl-9 family hypoxia-inducible factor 3)
- Hif1a (hypoxia inducible factor 1, alpha subunit)
- Mtor (mechanistic target of rapamycin kinase)
- Rorc (RAR-related orphan receptor gamma)
- Txn1 (thioredoxin 1)
- Txn2 (thioredoxin 2)
- Vhl (von Hippel-Lindau tumor suppressor)

Identifier: P00030
